# pulmonary artery morphogenesis (GO:0061156)

Organism: Rattus norvegicus
Source: miEAA, GO Annotations indirect mature

microRNAs (1):
- rno-miR-652-3p
